Organism: Dictyostelium discoideum
Source: Gene Ontology annotations
Aspect: biological process
Evidence codes: IBA biological aspect of ancestor; IEA electronic annotation

Genes annotated directly (4):
- hspI (heat shock protein Hsp20 domain-containing protein): involved in, IBA
- hspK (heat shock protein Hsp20 domain-containing protein): involved in, IBA
- DDB_G0280889 (hypothetical protein): involved in, IEA
- hspL (heat shock protein Hsp20 domain-containing protein): involved in, IBA

Further genes annotated to more specific terms (19):
DDB_G0279285 DDB_G0285873 DDB_G0287165 krsA kctd9 DDB_G0279093 racE DDB_G0277011 DDB_G0285861 DDB_G0269060 DDB_G0287347 DDB_G0269022 DDB_G0269370 DDB_G0274961 DDB_G0269760 DDB_G0286045 vasP rasC DDB_G0292144

GO term: protein complex oligomerization
The process of creating protein oligomers, compounds composed of a small number, usually between three and ten, of component monomers; protein oligomers may be composed of different or identical monomers. Oligomers may be formed by the polymerization of a number of monomers or the depolymerization of a large protein polymer.
Identifier: GO:0051259
Synonyms: protein oligomer assembly; protein oligomer formation; protein oligomerization
Parent terms: is a protein-containing complex assembly
Child terms with annotated genes: protein hexamerization (1); protein homooligomerization (15); protein tetramerization (3); protein heterooligomerization (3)
